# blood protein disease

Organism: Homo sapiens
Source: Rat Genome Database disease ontology annotations
Further genes annotated only to more specific terms: 321
Evidence codes: IAGP association of genotype and phenotype

Hematologic diseases caused by structural or functional defects of BLOOD PROTEINS.

Genes annotated directly (1):
- ALB (albumin): IAGP PMID:20603593

Identifier: DOID:620
Synonyms: blood protein disorder; blood protein disorders
Parent terms: is a hematopoietic system disease
Child terms with annotated genes: sickle cell disease (49); dysgammaglobulinemia (30); protein S deficiency (5); agammaglobulinemia (56); antithrombin III deficiency (3); protein C deficiency (6); Anhaptoglobinemia (2); Hypoproteinemia (28); Paraproteinemias (179); Hypergammaglobulinemia (15); Hypergastrinemia (1); Kininogen Deficiency, High Molecular Weight and Low Molecular Weight (1)
